lateral ventricle development
Mus musculus, Gene Ontology annotations

The process whose specific outcome is the progression of the lateral ventricles over time, from the formation to the mature structure. The two lateral ventricles are a cavity in each of the cerebral hemispheres derived from the cavity of the embryonic neural tube. They are separated from each other by the septum pellucidum, and each communicates with the third ventricle by the foramen of Monro, through which also the choroid plexuses of the lateral ventricles become continuous with that of the third ventricle.

Identifier: GO:0021670
Parent terms: is a animal gross anatomical part developmental process; part of telencephalon development; part of ventricular system development
Aspect: biological process
Evidence codes: IDA direct assay; IEA electronic annotation; IEP expression pattern; IMP mutant phenotype

Genes annotated directly (14):
- Aqp1 (aquaporin 1): involved in, IEP PMID:16133142; IEA
- Atp1b2 (ATPase, Na+/K+ transporting, beta 2 polypeptide): acts upstream of or within, IMP PMID:7525597
- Dbi (diazepam binding inhibitor): acts upstream of or within, IDA PMID:17150371
- Dnah5 (dynein, axonemal, heavy chain 5): acts upstream of or within, IMP (occurs in brain) PMID:11912187
- Dpcd (deleted in primary ciliary dyskinesia): acts upstream of or within, IMP (results in development of lateral ventricle) PMID:20080492
- Kdm2b (lysine (K)-specific demethylase 2B): involved in, IMP PMID:21220025
- Myh10 (myosin, heavy polypeptide 10, non-muscle): acts upstream of or within, IMP (results in development of lateral ventricle) PMID:10712438; IMP (results in development of lateral ventricle) PMID:11283949; IMP (results in development of lateral ventricle) PMID:9356462
- Nfix (nuclear factor I/X): acts upstream of or within, IMP PMID:29452604 | involved in, IMP PMID:25960350
- Numb (NUMB endocytic adaptor protein): involved in, IMP PMID:17174898; IEA
- Numbl (numb-like): involved in, IMP PMID:17174898; IEA
- Pax5 (paired box 5): acts upstream of or within, IMP PMID:23349049
- Rpgrip1l (Rpgrip1-like): acts upstream of or within, IMP PMID:17558409
- Tsku (tsukushi, small leucine rich proteoglycan): acts upstream of or within, IMP PMID:21055390
- Uchl5 (ubiquitin carboxyl-terminal esterase L5): involved in, IMP PMID:21048919
